Organism: Homo sapiens
Source: Human Protein Atlas

Genes (5):
- PLA2G7 (phospholipase A2 group VII)
- NAPEPLD (N-acyl phosphatidylethanolamine phospholipase D)
- PLA2G5 (phospholipase A2 group V)
- PLA2G4F (phospholipase A2 group IVF)
- PLA2G4A (phospholipase A2 group IVA)

Gene class: Phospholipid degradation
